# Abnormal localization of kidney

Organism: Homo sapiens
Source: DisGeNET, all sources
Class: Anatomical Abnormality

Score 0.1 to 0.3 (40):
- BRCA1 (BRCA1 DNA repair associated)
- BRAF (B-Raf proto-oncogene, serine/threonine kinase)
- BRCA2 (BRCA2 DNA repair associated)
- CCND2 (cyclin D2)
- DHCR7 (7-dehydrocholesterol reductase)
- ERCC4 (ERCC excision repair 4, endonuclease catalytic subunit)
- FANCA (FA complementation group A)
- FANCC (FA complementation group C)
- FANCD2 (FA complementation group D2)
- FANCE (FA complementation group E)
- FANCB (FA complementation group B)
- FANCF (FA complementation group F)
- FANCG (FA complementation group G)
- FLII (FLII actin remodeling protein)
- PIK3R2 (phosphoinositide-3-kinase regulatory subunit 2)
- PTPN11 (protein tyrosine phosphatase non-receptor type 11)
- RAD51 (RAD51 recombinase)
- RAD51C (RAD51 paralog C)
- RAF1 (Raf-1 proto-oncogene, serine/threonine kinase)
- XRCC2 (X-ray repair cross complementing 2)
- RECQL4 (RecQ like helicase 4)
- AKT3 (AKT serine/threonine kinase 3)
- MAD2L2 (mitotic arrest deficient 2 like 2)
- DEAF1 (DEAF1 transcription factor)
- RAI1 (retinoic acid induced 1)
- RAB3GAP1 (RAB3 GTPase activating protein catalytic subunit 1)
- RAB18 (RAB18, member RAS oncogene family)
- IQSEC2 (IQ motif and Sec7 domain ArfGEF 2)
- RAB3GAP2 (RAB3 GTPase activating non-catalytic protein subunit 2)
- UBE2T (ubiquitin conjugating enzyme E2 T)
- TBX22 (T-box transcription factor 22)
- FANCL (FA complementation group L)
- RFWD3 (ring finger and WD repeat domain 3)
- FANCI (FA complementation group I)
- MCTP2 (multiple C2 and transmembrane domain containing 2)
- FANCM (FA complementation group M)
- PALB2 (partner and localizer of BRCA2)
- BRIP1 (BRCA1 interacting DNA helicase 1)
- SLX4 (SLX4 structure-specific endonuclease subunit)
- TBC1D20 (TBC1 domain family member 20)

UMLS: C4020968
